cervical squamous cell carcinoma cell
Homo sapiens, Harmonizome dataset TISSUES Text-mining Tissue Protein Expression Evidence Scores

Set type: tissue
Association: protein-tissue associations from automated text-mining of biomedical literature
Measurement: association by text-mining

Genes (9):
- DAP (death associated protein)
- SUGP1 (SURP and G-patch domain containing 1)
- PRKCD (protein kinase C delta)
- OSMR (oncostatin M receptor)
- MCRIP2 (MAPK regulated corepressor interacting protein 2)
- SCIN (scinderin)
- CD40 (CD40 molecule)
- ID1 (inhibitor of DNA binding 1)
- SERPINB1 (serpin family B member 1)
